Organism: Homo sapiens
Source: Harmonizome dataset DISEASES Text-mining Gene-Disease Association Evidence Scores
Set type: disease
Association: gene-disease associations from automated text-mining of biomedical literature
Measurement: association by text-mining

Genes (21):
KRT20, KRT7, SYP, PIP, KRT8, PYGB, PYGL, PYGM, LALBA, ESR1, CEACAM1, PGR, GNA15, PCNA, GNA11, ERBB2, TP53, LGALS1, KRT14, ENO2, B3GAT1

Gene list: sweat gland carcinoma
